Organism: Homo sapiens
Source: DisGeNET, all sources
Class: Mental or Behavioral Dysfunction

Score 0.3 or more (42):
COMT, MTHFR, SLC6A4, ADORA2A, ALB, BDNF, CNR2, CRH, CSF3, DRD5, ACSL4, FGF2, FGFR1, FTH1, FTL, GLO1, GNB1, NR3C1, GSK3A, GSK3B, HTR7, IFNA2, IL6, KCNK2, MIF,
NOS1, NPY, NPY1R, POMC, PON1, RELN, PTGS2, S100A10, SELP, SNAP25, SOD1, TG, CADM1, DISC1, GHRL, DIXDC1, TPH2

Score below 0.1, mostly text-mined (3):
- CHRM2 (cholinergic receptor muscarinic 2)
- APOE (apolipoprotein E)
- MT1DP (metallothionein 1D, pseudogene)

Disease: Depressive Syndrome
UMLS: C0086133
